Organism: Homo sapiens
Source: miEAA, NPInter mature

microRNAs (2):
- hsa-miR-455-3p
- hsa-miR-665

microRNA set: MYO15B
